Set: Mouse 112 Pvalb
Species: Mus musculus
Database: Enrichr library Allen Brain Atlas 10x scRNA 2021
Set type: marker genes of a cell type
Resource: https://portal.brain-map.org/

Up-regulated or higher (121):
- Dclk2 (doublecortin-like kinase 2)
- Hapln4 (hyaluronan and proteoglycan link protein 4)
- Timm8a1 (translocase of inner mitochondrial membrane 8A1)
- Gab2 (growth factor receptor bound protein 2-associated protein 2)
- Akt1 (Akt serine/threonine kinase 1)
- Sirt3 (sirtuin 3)
- Gars1 (glycyl-tRNA synthetase 1)
- Kcnk3 (potassium channel, subfamily K, member 3)
- Mme (membrane metallo endopeptidase)
- Rnd2 (Rho family GTPase 2)
- Ndufa12 (NADH:ubiquinone oxidoreductase subunit A12)
- Zfp641 (zinc finger protein 641)
- Scrt1 (scratch family zinc finger 1)
- Ankrd34b (ankyrin repeat domain 34B)
- Ldhb (lactate dehydrogenase B)
- mt-Nd4 (NADH dehydrogenase 4, mitochondrial)
- Lgi2 (leucine-rich repeat LGI family, member 2)
- Kcnk1 (potassium channel, subfamily K, member 1)
- mt-Co2 (cytochrome c oxidase II, mitochondrial)
- Lancl1 (LanC (bacterial lantibiotic synthetase component C)-like 1)
- Adarb1 (adenosine deaminase, RNA-specific, B1)
- mt-Nd2 (NADH dehydrogenase 2, mitochondrial)
- Man2a2 (mannosidase 2, alpha 2)
- Etfa (electron transferring flavoprotein, alpha polypeptide)
- Zfp398 (zinc finger protein 398)
- Acsl6 (acyl-CoA synthetase long-chain family member 6)
- Rnf144b (ring finger protein 144B)
- Spats2 (spermatogenesis associated, serine-rich 2)
- 2300009A05Rik (RIKEN cDNA 2300009A05 gene)
- Ypel4 (yippee like 4)
- Hcn2 (hyperpolarization-activated, cyclic nucleotide-gated K+ 2)
- Ifitm10 (interferon induced transmembrane protein 10)
- Nacc2 (nucleus accumbens associated 2, BEN and BTB (POZ) domain containing)
- Dcbld2 (discoidin, CUB and LCCL domain containing 2)
- Kazn (kazrin, periplakin interacting protein)
- Manba (mannosidase, beta A, lysosomal)
- mt-Co1 (cytochrome c oxidase I, mitochondrial)
- Cemip (cell migration inducing protein, hyaluronan binding)
- Phlda1 (pleckstrin homology like domain, family A, member 1)
- Vegfb (vascular endothelial growth factor B)
- Zfp260 (zinc finger protein 260)
- Gm13629 (predicted gene 13629)
- Btbd3 (BTB domain containing 3)
- Clip4 (CAP-GLY domain containing linker protein family, member 4)
- Man1c1 (mannosidase, alpha, class 1C, member 1)
- Tspan9 (tetraspanin 9)
- GM28285
- Ankrd29 (ankyrin repeat domain 29)
- Esrrg (estrogen-related receptor gamma)
- Ttc39b (tetratricopeptide repeat domain 39B)
- Endod1 (endonuclease domain containing 1)
- Stambpl1 (STAM binding protein like 1)
- Uqcc5 (ubiquinol-cytochrome c reductase complex assembly factor 5)
- Fkbp3 (FK506 binding protein 3)
- Slc38a2 (solute carrier family 38, member 2)
- Kctd17 (potassium channel tetramerisation domain containing 17)
- Rims4 (regulating synaptic membrane exocytosis 4)
- Laptm4b (lysosomal-associated protein transmembrane 4B)
- Vamp1 (vesicle-associated membrane protein 1)
- Aff2 (AF4/FMR2 family, member 2)
- Eml2 (echinoderm microtubule associated protein like 2)
- Acss2 (acyl-CoA synthetase short-chain family member 2)
- Zfp704 (zinc finger protein 704)
- Coprs (coordinator of PRMT5, differentiation stimulator)
- Pacsin2 (protein kinase C and casein kinase substrate in neurons 2)
- Tmem151b (transmembrane protein 151B)
- Idh3b (isocitrate dehydrogenase 3 (NAD+) beta)
- Krt222 (keratin 222)
- Tsc22d3 (TSC22 domain family, member 3)
- Fmn1 (formin 1)
- Mrpl12 (mitochondrial ribosomal protein L12)
- St8sia1 (ST8 alpha-N-acetyl-neuraminide alpha-2,8-sialyltransferase 1)
- Tbc1d9 (TBC1 domain family, member 9)
- Dnajc27 (DnaJ heat shock protein family (Hsp40) member C27)
- Ccdc184 (coiled-coil domain containing 184)
- Nfyc (nuclear transcription factor-Y gamma)
- mt-Atp8 (ATP synthase 8, mitochondrial)
- Fgf9 (fibroblast growth factor 9)
- Itsn1 (intersectin 1 (SH3 domain protein 1A))
- Ppp1cc (protein phosphatase 1 catalytic subunit gamma)
- Slc35f3 (solute carrier family 35, member F3)
- Fkbp2 (FK506 binding protein 2)
- Ndufb11 (NADH:ubiquinone oxidoreductase subunit B11)
- Ypel5 (yippee like 5)
- Uqcrb (ubiquinol-cytochrome c reductase binding protein)
- Gpr83 (G protein-coupled receptor 83)
- Kcnc3 (potassium voltage gated channel, Shaw-related subfamily, member 3)
- Plekhh2 (pleckstrin homology, MyTH4 and FERM domain containing H2)
- mt-Nd1 (NADH dehydrogenase 1, mitochondrial)
- Akain1 (A kinase anchor inhibitor 1)
- Gpr176 (G protein-coupled receptor 176)
- Ndufa11 (NADH:ubiquinone oxidoreductase subunit A11)
- Gm26782 (predicted gene, 26782)
- Retreg1 (reticulophagy regulator 1)
- Cthrc1 (collagen triple helix repeat containing 1)
- Vps13d (vacuolar protein sorting 13D)
- Ndufaf4 (NADH:ubiquinone oxidoreductase complex assembly factor 4)
- Cnih4 (cornichon family AMPA receptor auxiliary protein 4)
- Ints6l (integrator complex subunit 6 like)
- Dnajc15 (DnaJ heat shock protein family (Hsp40) member C15)
- Zfp385a (zinc finger protein 385A)
- Pdhb (pyruvate dehydrogenase (lipoamide) beta)
- Dexi (dexamethasone-induced transcript)
- Atg4d (autophagy related 4D, cysteine peptidase)
- Manea (mannosidase, endo-alpha)
- Pxk (PX domain containing serine/threonine kinase)
- Lbh (limb-bud and heart)
- Cfap69 (cilia and flagella associated protein 69)
- Bola3 (bolA family member 3)
- Ndufb8 (NADH:ubiquinone oxidoreductase subunit B8)
- Hunk (hormonally upregulated Neu-associated kinase)
- Bckdhb (branched chain ketoacid dehydrogenase E1, beta polypeptide)
- Idnk (IDNK gluconokinase)
- Lnx1 (ligand of numb-protein X 1)
- Fez1 (fasciculation and elongation protein zeta 1)
- Ank1 (ankyrin 1, erythroid)
- mt-Atp6 (ATP synthase 6, mitochondrial)
- Slc25a5 (solute carrier family 25 (mitochondrial carrier, adenine nucleotide translocator), member 5)
- Kcna1 (potassium voltage-gated channel, shaker-related subfamily, member 1)
- Cerk (ceramide kinase)
- Trnp1 (TMF1-regulated nuclear protein 1)

Down-regulated or lower (37):
- A230006K03Rik (RIKEN cDNA A230006K03 gene)
- A830018L16Rik (RIKEN cDNA A830018L16 gene)
- Dcc (DCC netrin 1 receptor)
- Ak5 (adenylate kinase 5)
- Aplp1 (amyloid beta precursor like protein 1)
- B230209E15Rik (RIKEN cDNA B230209E15 gene)
- Brinp1 (bone morphogenic protein/retinoic acid inducible neural specific 1)
- Camk2a (calcium/calmodulin-dependent protein kinase II alpha)
- Cdk14 (cyclin dependent kinase 14)
- Celf5 (CUGBP, Elav-like family member 5)
- Chl1 (cell adhesion molecule L1-like)
- Cnih2 (cornichon family AMPA receptor auxiliary protein 2)
- Cplx2 (complexin 2)
- Ctxn1 (cortexin 1)
- Gap43 (growth associated protein 43)
- GM26848
- Gpm6b (glycoprotein m6b)
- Grid1 (glutamate receptor, ionotropic, delta 1)
- Grin2a (glutamate receptor, ionotropic, NMDA2A (epsilon 1))
- Grm7 (glutamate receptor, metabotropic 7)
- Hmgb1 (high mobility group box 1)
- Itm2c (integral membrane protein 2C)
- Kcnd3 (potassium voltage-gated channel, Shal-related family, member 3)
- Lgi1 (leucine-rich repeat LGI family, member 1)
- Lingo2 (leucine rich repeat and Ig domain containing 2)
- Marcks (myristoylated alanine rich protein kinase C substrate)
- Nedd4l (neural precursor cell expressed, developmentally down-regulated gene 4-like)
- Nell2 (NEL-like 2)
- Pgrmc1 (progesterone receptor membrane component 1)
- Ralyl (RALY RNA binding protein-like)
- Scn2a (sodium channel, voltage-gated, type II, alpha)
- Sez6l (seizure related 6 homolog like)
- Smim48 (small integral membrane protein 48)
- Snca (synuclein, alpha)
- Syt16 (synaptotagmin XVI)
- Tagln3 (transgelin 3)
- Tmsb10 (thymosin beta 10)
